Lomovskayavirus C31: curated Gene Ontology annotations
Source: UniProt-GOA
Evidence codes: ISS sequence or structural similarity

thymidylate synthase (FAD) activity (molecular function, GO:0050797)
- 16 (Probable flavin-dependent thymidylate synthase): enables, ISS
